Organism: Homo sapiens
Source: ChEA3 tissue library, innate immunity
Content: genes co-expressed with the factor in samples of this tissue

Co-expressed genes (300):
PDRG1, TBX19, BNIP3P5, UQCC4, CATSPERH, RP11-609L3.2, RP11-1348G14.7, GABRR1, RP11-347C12.8, ATP5MC1P5, RP11-87N24.1, KRTAP13-6P, RP11-388E23.3, DUX4L33, AC087392.1, AC019185.3, IQCF5, REXO1L2P, DDI1, BX072566.1, RPL31P9, RPL23AP30, RPL30P15, RPS3AP32, KYAT1,
CTC-224D3.1, COX6CP6, RPL7AP60, RP11-109N23.5, PARS2, SNRPEP3, OR2Y1, FBXW9, ARSA, IL5, CTB-167G5.3, CENPUP2, IFIT6P, ZC3HC1, RP1-130H16.18, RPS3AP54, RBPMSLP, GPATCH3, DUTP6, RP11-481E4.1, ABC14-864958H18.2, RP11-46I8.1, RPL21P66, RP11-213G2.5, ABCC8,
SLC25A5P7, ZNF140, AC009517.2, HINT1P1, THAP3, RP11-132A1.6, PSG4, RP11-10G12.2, CKMT2, RPL10AP1, LINC03124, ETV2, AC073476.1, PHKA1P1, CPN1, ERICH6B, RPL7P34, VDAC2P3, RP11-700F16.2, RP11-767L7.1, RBM22, ZNF784, MOB2, CLEC20A, RP11-553E24.1,
TSSC4, SIRT6, COL6A4P1, RPL23AP18, XAB2, ZSWIM3, GTF2H4, SMIM12, BAG1, ELMO3, RP11-178C3.6, SAP30BP, LIN37, MTND2P23, YJU2, FPGS, STX5, PQBP1, CCDC9, UBE2J2, RPLP1P11, LYSMD4, AC004985.12, POLR3DP1, UBE2D3P1,
INTS5, TRIP10, HLX, CHMP4B, ARID5A, RP11-568J23.1, NAPA, MYL6P3, PTGIR, RP11-77G22.2, CTNNBL1, RPL35P9, TTC4, RPS24P13, SMG9, RP11-412B14.2, RDH14, ZGPAT, ANKRD13C-DT, TXNL4B, RP1-7G5.5, C8orf76, SCN1B, ELL, OGFR,
ATG4D, SERTAD3, CCNB3, TRADD, HMCES, SELENOO, RAE1, RP11-465B22.3, AP5Z1, GPAT4, ILKAP, USE1, GNMT, EGLN2, RELB, HSPD1P6, RP11-574K11.31, RP11-555H23.1, ADA, BANP, SPHK1, NANS, CCM2, RP5-875O13.6, NFKBIB,
KRTCAP3, HDAC11, MAD2L1BP, BTF3P9, EEF1GP8, ZNF2, MED10, RP4-583P15.15, LHCGR, ADPRS, TICAM1, TXNRD2, EMD, E4F1, PTGDR2, TIMM29, RPL23AP1, NFKB2, SULT1A2, RPL7P42, NFKBIE, SERTAD1, POMZP3, HNRNPA1P51, RP11-62J1.3,
SDHAF2, CH507-9B2.9, C11orf68, CFD, CHTF8P1, RP11-397E7.4, AAMDC, GMEB2, TRIM11, MTG2, BCL3, SLC25A28, H1-7, RP11-810O3.2, INAFM1, RELA, SURF2, STAT5A, EOLA2, MRGBP, C18ORF21, IGFLR1, TBX1, ABRAXAS2, ZNF707,
NRF1, CRYGS, CHKB, ADIRF, AC007016.3, RPL27AP, FBXL15, PSMC1, EHD1, ZNF764, RP11-408P14.1, BATF, KAT5, ZDHHC6, TPRA1, ANKLE2, RP11-793H13.10, RAD9A, SKIC2, DOHH, CDC26, CTSF, ZBTB39, TNIP2, UBE2S,
TRMT44, RP11-134F2.8, SLC25A34, MAGOH, ASB14, PSG6, NGDN, PPP2R2D, PINX1, IRGM, STX4, CST3, TSPAN33, CIAO2B, TMEM208, RPS7P12, CDC42EP2, MRPL28, CHMP1A, MRPS24, WDR18, RILP, KEAP1, NPM1P4, NINJ1,
SMIM3, RP1-308E4.1, COMMD7, CARD16, RPL7P60, ADGRF5P1, TNFAIP8, R3HDM4, NECTIN2, KRT8P24, IKBKG, PHF11, TECRP1, FOLR2, MANBAL, RP11-430L17.1, MESP2, STARD5, GFER, CYP2F1, LY6K, RHBDD3, C2orf76, ASCC2, PRR5,
ALLC, CYP2D7, ARMC5, ARFGAP1, SMIM10L1, ZNF394, LENG1, STARD10, ADORA2A, MB21D2, RHOT2, SIRT7, LRRFIP2, SUPT7L, ATG101, WASHC1, NENF, ADRM1, MRPL46, CD320, MAD2L2, RBCK1, SPAG7, EMP3, EIF1

Transcription factor: ZNF212 (zinc finger protein 212)
